# nucleolar chromatin organization

Organism: Danio rerio
Source: Gene Ontology annotations
Aspect: biological process
Evidence codes: IMP mutant phenotype

Any process that results in the specification, formation or maintenance of the physical structure of nucleolar chromatin.

Genes annotated directly (1):
- ddx11 (DEAD/H-box helicase 11): acts upstream of or within, IMP PMID:26089203

Further genes annotated to more specific terms (2):
sirt2, bend3

Identifier: GO:1990700
Synonyms: establishment or maintenance of nucleolar chromatin architecture; nucleolar chromatin organisation
Parent terms: is a chromatin organization; part of nucleolus organization
Child terms with annotated genes: rDNA heterochromatin formation (2)
